Organism: Homo sapiens
Source: ChEA3 tissue library, liver
Content: genes co-expressed with the factor in samples of this tissue

Co-expressed genes (300):
STK32B, FGF16, RFX7, CDK6, HTR1F, RPL15P4, CNTRL, SPINK2, NPR3, CEP170, TOP2B, AC010731.6, USP17L7, IGLL1, RPL6P29, POU4F3, KCNQ5, BCL11A, SACS, NRIP1, RP11-525E9.1, AC254944.1, CRYGD, ERG, CBX5,
RBBP8P1, CYTL1, VPREB1, RP11-615I2.3, SINHCAFP1, RP11-262D11.2, TP53BP1, NIN, OR2L8, WDR47, CTD-2287O16.1, SNX6P1, BEND4, CEP97, FLT3, GNB4, RP11-57K17.1, CBL, SETP11, CALN1, HACE1, HOXA5, DDHD2, ARHGEF6, RP11-382A20.3,
OR2D2, FXR1, TCF12, RP11-34P1.2, MRPS31P2, CCDC136, MYO5A, SLFN11, ETV6, INSYN2B, LTV1P1, YEATS2, CLIC4, PREX2, MGA, AKT3, LRRC70, MTND2P5, RP11-561N12.1, PRKD3, MYCBP2, DENND5A, SMURF2, NUDT11, PYGO1,
HSPD1P10, CAPRIN1, CAVIN1, LUZP1, DOCK7, ANGPT1, OR2L3, RABGAP1, KMT2A, CHEK1, KDM5B, NSD1, PPM1F, MTAPP2, TMEM237, MYB, LPCAT2, RP11-325O24.5, RP11-777B9.1, CD34, CERKL, PAFAH1B1, ZMYM4, GPR161, CCDC88A,
RPS3AP43, PRDM8, MTND5P15, RAB23, AC004893.10, GPR176, CDK17, DNAJC18, OR2L9P, CKAP2, GPATCH2L, TNPO1, CCDC171, MSRB3, KDM3B, POGLUT3, PRSS57, TWSG1, SMARCC1, TASOR, EDIL3, AP3B1, RPL7AP28, RPL7P17, PLAT,
SWAP70, RP11-757O6.7, LOXL2, RPS3A, CACNA2D1, SMC2, CPAP, ZNF280C, TPM4, RPL31, AXL, RP11-551G24.2, CDH13, SKIC3, ZNF93, NAV1, ARHGAP31, ATP8B4, POPDC1, XXYLT1, PEAK1, ARSJ, REST, SMARCAD1, HNRNPA1,
MSH6, TUBB6, RP11-655M14.4, EPG5, BCAT1, SYT11, RPS6, CEP85L, RASA1, MTRNR2L10, RUNX1, ZEB1, MEX3B, COL8A1, HMGA2, MIB1, TLE4, UBR5, ZNF286A, MECOM, BRIP1, ABCC1, RP11-317B17.4, SEPTIN2, TEX10,
FSTL1, NRIP3, PCDHGA11, YLPM1, CTD-2576D5.2, DZIP1, ZNF106, RBMS2, ZFC3H1, AFAP1, SLFN12, HOXA6, COL13A1, PTPN14, SPTLC2, KDM5A, TRIO, LARS1, HOXA7, SLK, RAI14, RLIM, FOCAD, TRA2B, TNKS,
EXOC1, LRRC8C, FRMPD4, ARHGAP22, FZD6, FAM13B, RANBP2, TRPC1, ZNF660, RP11-478B9.3, TSPYL3, SPRED1, SLC39A10, DIAPH3, TESPA1, SLC12A6, RP11-113C12.8, PLCB4, RP11-489M13.1, COG5, ZNF354C, VEGFC, NSMAF, DYNC1I2, H2AC10P,
MATR3, ZNF496, UHRF2, CHN1, C4orf46, RAVER2, QSER1, CAMSAP2, KIRREL1, ATP2C1, STARD9, F2R, COPG2, H2BP1, RP11-403D15.1, BTBD1, PCNX4, DDX50, ZNF711, USP37, TMEM158, CRYBG3, RAG2, LATS2, TPT1,
GPR173, NDE1, POFUT4, SPOCK1, WDR41, ZNF732, RPGRIP1L, ADAMTSL1, DYNC2H1, FAR2, SASH1, MYH9, AP000662.9, DDX6, USP34, PCDHGB7, PARVA, CPSF2, AC018865.5, SNTB2, CDCA7, AC011330.5, PCYOX1L, SLC4A7, ODAD2,
APCDD1L, PXDN, KIAA0753, RP11-62J1.3, POLR3D, CSDE1, TGFBRAP1, RPL19P21, MAP1A, DLC1, BBX, MTR, DDR2, DPP8, NXPE3, CLIP3, ZFR, COL5A2, FCHSD2, CD44, KATNAL1, CHST11, PTX3, TICRR, CKAP5

Transcription factor: ZNF521 (zinc finger protein 521)
